Organism: Schizosaccharomyces pombe
Source: PomBase single-locus phenotype annotations

Genes whose perturbation gives this phenotype (1):
- gpa2 (heterotrimeric G protein alpha-2 subunit Gpa2): gpa2-R176H (amino_acid_mutation, Not assayed or wild type, reporter gene assay) PMID:20139237; gpa2-T325A (amino_acid_mutation, Not assayed or wild type, reporter gene assay) PMID:20139237; gpa2-V90A (amino_acid_mutation, Not assayed or wild type, reporter gene assay) PMID:20139237; 9 more

Phenotype: increased negative regulation of transcription by glucose
A cellular process phenotype observed in the vegetative growth phase of the life cycle in which negative regulation of transcription by glucose (glucose repression) occurs to a greater extent than normal. Specific genes that are normally not transcribed in the presence of glucose are not derepressed in the mutant under conditions that derepress transcription in wild type cells.
Identifier: FYPO:0006296
Synonyms: increased glucose repression; increased glucose repression during vegetative growth; increased negative regulation of transcription by glucose during vegetative growth
Parent terms: is a abnormal negative regulation of transcription by glucose
